Microcephalic osteodysplastic dysplasia, Saul-Wilson type
Homo sapiens, Orphanet rare diseases and associated genes

Microcephalic osteodysplastic dysplasia, Saul-Wilson type is a skeletal dysplasia characterized by a distinct facial phenotype, short stature, brachydactyly, clubfoot deformities, cataracts, and microcephaly. It has been described in four patients. Facial features include frontal bossing with a depression over the metopic suture, a narrow nasal root with a beaked nose, and midfacial hypoplasia with prominent eyes. Characteristic radiographic findings are observed (irregularities of the vertebral bodies, hypoplasia of the odontoid process, short phalanges, coning several epiphyses etc.).

Identifier: ORPHA:85172
Parent terms: is a Microcephalic primordial dwarfism; is a Slender bone dysplasia; is a Syndromic genetic cataract; is a Syndromic cataract

Associated genes (1):
- COG4 (component of oligomeric golgi complex 4): disease-causing germline mutation(s), PMID:30290151
